Relations of Homo sapiens TERT in curated interaction databases, through Pathway Commons

TERT interacts with ABL1 (HPRD) [PMID 10837221]; ACAA2 (BioGRID) [PMID 23741361]; ACD (IntAct/DIP) [PMID 23103865]; AGO2 (IntAct) [PMID 24550003]; AKT1 (IntAct/BioGRID/HPRD) [PMID 10224060, 15843522, 18775701, 28205554]; ANXA2 (BioGRID) [PMID 23741361]; APEX1 (BioGRID) [PMID 28986522]; ATP5F1B (BioGRID) [PMID 23741361]; BECN1 (BioGRID) [PMID 28205554]; BRAF (BioGRID) [PMID 28205554]; BRCA2 (BioGRID) [PMID 27433848]; CBLC (BioGRID) [PMID 28205554]; CCND2 (BioGRID) [PMID 28205554]; CCNE1 (BioGRID) [PMID 28205554]; CCT5 (BioGRID) [PMID 23741361]; CDK4 (BioGRID) [PMID 28205554]; CDK6 (BioGRID) [PMID 28205554]; CDKN2A (BioGRID) [PMID 28205554]; CDKN2B (BioGRID) [PMID 28205554]; CIB1 (BIND/BioGRID/HPRD) [PMID 15190070, 20959453]; COIL (IntAct) [PMID 24550003]; CTNNB1 (IntAct/DIP) [PMID 19571879]; DACH1 (BioGRID) [PMID 28205554]; DAXX (BioGRID) [PMID 25416818]; DCAF1 (BioGRID) [PMID 23362280, 23612978].
TERT interacts with DDB1 (BioGRID) [PMID 23362280]; DDX51 (BioGRID) [PMID 23741361]; DHRS2 (HPRD) [PMID 15843522]; DKC1 (IntAct/DIP/BioGRID) [PMID 18358808, 19179534, 23474713, 33883742]; DYNLL1 (BioGRID) [PMID 23741361]; DYRK2 (BioGRID) [PMID 23362280]; EIF2S1 (BioGRID) [PMID 23741361]; ELK1 (IntAct) [PMID 27852061]; ENO1 (BioGRID) [PMID 23741361]; FAAP24 (BioGRID) [PMID 23741361]; FGFR4 (BioGRID) [PMID 28205554]; FOXE1 (IntAct) [PMID 27852061]; FOXM1 (BioGRID) [PMID 36528911]; FOXO3 (BioGRID) [PMID 26370108]; FZR1 (BioGRID) [PMID 28205554]; GAR1 (IntAct) [PMID 33883742]; GLA (BioGRID) [PMID 23741361]; GLIS2 (BioGRID) [PMID 28205554]; GNL3 (IntAct) [PMID 24550003]; GNL3L (BioGRID) [PMID 19487455]; GRM1 (BioGRID) [PMID 28205554]; H2AC11 (IntAct) [PMID 33883742]; H2AC13 (IntAct) [PMID 33883742]; H2AC15 (IntAct) [PMID 33883742]; H2AC16 (IntAct) [PMID 33883742].
TERT interacts with H2AC17 (IntAct) [PMID 33883742]; HSP90AA1 (BioGRID/HPRD) [PMID 10197982, 11274138, 12586360, 15843522, 19751963, 20959453]; HSPA1A (BioGRID) [PMID 20959453]; HSPA1B (BioGRID) [PMID 20959453]; HSPA4 (BioGRID) [PMID 11274138]; HSPA7 (BioGRID) [PMID 20959453]; IREB2 (BioGRID) [PMID 23741361]; KIAA1549 (BioGRID) [PMID 28205554]; MAP2K3 (BioGRID) [PMID 28205554]; MAP2K5 (BioGRID) [PMID 28205554]; MAP3K5 (BioGRID) [PMID 28205554]; MCRS1 (BioGRID/HPRD) [PMID 15044100]; MDM2 (BioGRID) [PMID 20453884, 26370108, 36528911]; MET (BioGRID) [PMID 28205554]; MKRN1 (BioGRID) [PMID 15805468, 36528911]; MT-TD (IntAct) [PMID 19701182]; MT-TG (IntAct) [PMID 19701182]; MT-TQ (IntAct) [PMID 19701182]; MT-TR (IntAct) [PMID 19701182]; MTOR (BioGRID/HPRD) [PMID 15843522]; MYC (BioGRID) [PMID 28205554, 32140074]; NAT10 (BioGRID) [PMID 18082603]; NCL (BIND/BioGRID/HPRD) [PMID 15371412]; NF2 (BioGRID) [PMID 28205554]; NHP2 (IntAct) [PMID 33883742].
TERT interacts with NOP10 (IntAct/DIP) [PMID 23474713, 33883742]; NPM1 (IntAct) [PMID 28255170]; NR2C2 (BioGRID) [PMID 30463901]; NSD3 (BioGRID) [PMID 28205554]; PABPC1 (BioGRID) [PMID 23741361]; PBK (BioGRID) [PMID 23741361]; PDGFRA (BioGRID) [PMID 28205554]; PFDN1 (BioGRID) [PMID 23741361]; PHF20L1 (BioGRID) [PMID 23741361]; PINX1 (IntAct/BioGRID/HPRD) [PMID 11701125, 15381700, 28255170]; PML (IntAct/BioGRID) [PMID 19567472]; POT1 (BioGRID) [PMID 21855630]; PPIA (BioGRID) [PMID 23741361]; PRKCA (BioGRID/HPRD) [PMID 9837921]; PRKD2 (BioGRID) [PMID 33961781]; PRKN (BioGRID) [PMID 35256949]; PSME3IP1 (BioGRID) [PMID 33961781]; PTGES3 (BioGRID/HPRD) [PMID 10197982, 11274138, 19751963, 20959453]; PTPA (BioGRID) [PMID 9837921]; RAF1 (BioGRID) [PMID 28205554]; RASSF1 (BioGRID) [PMID 28205554]; RELA (BIND/BioGRID/HPRD) [PMID 12517770, 12917431]; RPL3L (BioGRID) [PMID 33961781]; RPS6KB1 (BioGRID) [PMID 15843522]; RUVBL1 (IntAct/BioGRID/HPRD) [PMID 18358808].
TERT interacts with RUVBL2 (IntAct/BioGRID/HPRD) [PMID 18358808]; SERBP1 (BioGRID) [PMID 23741361]; SLC7A11 (BioGRID) [PMID 23741361]; SMARCA2 (IntAct/DIP) [PMID 19571879]; SMARCA4 (IntAct/DIP) [PMID 19571879, 24550003]; SMARCC2 (IntAct/DIP) [PMID 19571879]; SMARCE1 (IntAct/DIP) [PMID 19571879]; SMG5 (IntAct/BioGRID/HPRD) [PMID 12699629]; SMG6 (IntAct/BioGRID/HPRD) [PMID 12699629, 22011238]; SOX14 (IntAct) [PMID 31481462]; SOX3 (BioGRID) [PMID 28205554]; SOX4 (BioGRID) [PMID 28205554]; SRC (HPRD) [PMID 12808100]; STEAP4 (BioGRID) [PMID 23741361]; STK11 (BioGRID) [PMID 28205554]; STUB1 (BioGRID) [PMID 20959453]; TEAD2 (BioGRID) [PMID 28205554]; TEP1 (BioGRID/HPRD) [PMID 9837921, 11029039]; TERC (IntAct/BioGRID) [PMID 11432839, 18358808, 19701182]; TERF1 (BioGRID) [PMID 19487455]; TERF2 (IntAct) [PMID 24550003]; TGFBR2 (BioGRID) [PMID 23741361]; TIMM21 (BioGRID) [PMID 23741361]; TPP1 (IntAct/DIP/BioGRID/HPRD) [PMID 17237767, 25172512]; TUBA1B (BioGRID) [PMID 23741361].
TERT interacts with U2SURP (BioGRID) [PMID 23741361]; UBE2D3 (BioGRID) [PMID 23741361]; UBR5 (BioGRID) [PMID 23362280]; UPF1 (IntAct/BioGRID) [PMID 21829167]; USP7 (BioGRID) [PMID 36243803]; WNT8A (IntAct) [PMID 19701182]; WRAP53 (IntAct) [PMID 19179534, 33883742]; WRN (IntAct) [PMID 19701182]; XPO1 (HPRD) [PMID 10835362]; XRCC5 (BioGRID/HPRD) [PMID 12377759, 21855630]; XRCC6 (BioGRID/HPRD) [PMID 12377759]; YWHAQ (BioGRID/HPRD) [PMID 10835362]; YWHAZ (BioGRID) [PMID 10835362].
TERT is in a complex with DKC1 (IntAct/CORUM) [PMID 14681455, 18082603, 19179534, 20351177, 26400640, 26581521 and 4 more]; GAR1 (IntAct/CORUM) [PMID 14681455, 18082603, 19179534, 20351177, 26400640, 26581521 and 4 more]; NHP2 (IntAct/CORUM) [PMID 14681455, 18082603, 19179534, 20351177, 26400640, 26581521 and 4 more]; NOP10 (IntAct/CORUM) [PMID 14681455, 18082603, 19179534, 20351177, 26400640, 26581521 and 4 more]; SMG6 (CORUM) [PMID 19179534]; WRAP53 (IntAct/CORUM) [PMID 14681455, 18082603, 19179534, 20351177, 26400640, 26581521 and 4 more].